APCDD1L (Homo sapiens): relations recorded in curated interaction databases

APCDD1L interacts with CYBC1 (IntAct/BioGRID) [PMID 32296183]; FXYD6 (IntAct/BioGRID) [PMID 32296183]; YIPF1 (IntAct/BioGRID) [PMID 32296183].